ossification
Danio rerio, ZFIN single-gene phenotypes, by affected structure or process

The formation of bone or of a bony substance, or the conversion of fibrous tissue or of cartilage into bone or a bony substance.

Identifier: GO:0001503
Synonyms: bone biosynthesis; bone formation; osteogenesis
Parent terms: is a multicellular organismal process
Child terms with annotated genes: osteoblast differentiation (8); bone mineralization (34); direct ossification (5); replacement ossification (15); ligamentous ossification (1); ossification involved in bone maturation (5); ossification involved in bone remodeling (1)
Aspect: biological process

Genes whose perturbation gives this phenotype (27):
- adgrg6 (adhesion G protein-coupled receptor G6): (delayed) WT + MO3-adgrg6 ZDB-PUB-130610-60; (delayed) WT + MO2-adgrg6 ZDB-PUB-130610-60
- atp7a (ATPase copper transporting alpha): (increased magnitude) atp7a<gw71/gw71> (AB) ZDB-PUB-081121-9
- b3gat3 (beta-1,3-glucuronyltransferase 3 (glucuronosyltransferase I)): (delayed) b3gat3<hi307Tg/hi307Tg> ZDB-PUB-110110-31
- bmp1a (bone morphogenetic protein 1a): (disrupted) bmp1a<tm317a/tm317a> ZDB-PUB-120410-3
- brpf1 (bromodomain and PHD finger containing, 1): (premature) brpf1<t20002/t20002> ZDB-PUB-080515-4
- bum: (disrupted) bum<tg413/tg413> ZDB-PUB-100202-20
- col1a1a (collagen, type I, alpha 1a): (disrupted) col1a1a<tt281/tt281> ZDB-PUB-120410-3
- edn1 (endothelin 1): (disrupted) edn1<tf216b/tf216b> ZDB-PUB-030304-18
- ext2 (exostosin glycosyltransferase 2): (process quality) ext2<to273b/to273b> ZDB-PUB-140513-351; (decreased occurrence) ext2<to273b/to273b> ZDB-PUB-110110-31; (delayed) ext2<to273b/to273b> ZDB-PUB-120125-20
- fam20b (FAM20B glycosaminoglycan xylosylkinase): (premature) fam20b<b1127/b1127> (AB) ZDB-PUB-110914-16; (premature) fam20b<b1125/b1125> (AB) ZDB-PUB-110914-16
- gpc4 (glypican 4): (process quality) gpc4<hi1688Tg/hi1688Tg>; ir937Tg ZDB-PUB-161203-3
- hdac4 (histone deacetylase 4): (premature) hdac4<aik2/aik2> (AB) ZDB-PUB-190116-6; (premature) hdac4<aik3/+> (AB) ZDB-PUB-190116-6; (premature) hdac4<aik3/aik3> (AB) ZDB-PUB-190116-6
- nkx3-2 (NK3 homeobox 2): (increased occurrence) nkx3-2<el802/el802> ZDB-PUB-200613-5; (increased occurrence) nkx3-2<ua5011/ua5011> (AB) ZDB-PUB-200613-5
- polr1c (RNA polymerase I and III subunit C): (disrupted) polr1c<hi1124Tg/hi1124Tg> ZDB-PUB-160725-1
- polr1d (RNA polymerase I and III subunit D): (disrupted) polr1d<hi2393Tg/hi2393Tg> ZDB-PUB-160725-1
- rpz (rapunzel): (disrupted) rpz<c14/+> ZDB-PUB-090731-4
- sin3b (SIN3 transcription regulator family member B): (delayed) sin3b<sbu65/sbu65> ZDB-PUB-170830-2
- slc35b2 (solute carrier family 35 member B2): (delayed) slc35b2<to14mx/to14mx> ZDB-PUB-120125-20; (decreased occurrence) slc35b2<to216z/to216z> ZDB-PUB-110110-31
- snai1a (snail family zinc finger 1a): (increased occurrence) AB + MO4-snai1a ZDB-PUB-100317-12
- spp1 (secreted phosphoprotein 1): (decreased process quality) WT + CRISPR1-spp1 + CRISPR2-spp1 ZDB-PUB-140317-6; (decreased process quality) WT + CRISPR1-spp1 ZDB-PUB-140317-6; (decreased process quality) WT + CRISPR2-spp1 ZDB-PUB-140317-6
- tonsl (tonsoku-like, DNA repair protein): (increased occurrence) tonsl<b1347/b1347> ZDB-PUB-190219-5; (increased occurrence) tonsl<b1348/b1348> ZDB-PUB-190219-5
- trpv6 (transient receptor potential cation channel, subfamily V, member 6): (decreased process quality) trpv6<t25927/t25927> ZDB-PUB-110628-15
- uxs1 (UDP-glucuronate decarboxylase 1): (delayed) uxs1<hi954Tg/hi954Tg> ZDB-PUB-110110-31
- wls (Wnt ligand secretion mediator): (process quality) wls<c186/c186>; ir937Tg ZDB-PUB-161203-3
- wnt5b (wingless-type MMTV integration site family, member 5b): (process quality) wnt5b<hi2735bTg/hi2735bTg>; ir937Tg ZDB-PUB-161203-3
- wnt9a (wingless-type MMTV integration site family, member 9A): (process quality) wnt9a<zf754/zf754>; ir937Tg ZDB-PUB-161203-3
- xylt1 (xylosyltransferase I): (premature) xylt1<b1189/b1189> (AB) ZDB-PUB-110914-16; (premature) xylt1<b1128/b1128> (AB) ZDB-PUB-110914-16

Further genes annotated to more specific terms (44):
- abcc6a (ATP binding cassette subfamily C member 6a)
- atp2b1a (ATPase plasma membrane Ca2+ transporting 1a)
- atp6v1h (ATPase H+ transporting V1 subunit H)
- bncs
- cfdp1 (chromatin remodeling protein CFDP1)
- chd7 (chromodomain helicase DNA binding protein 7)
- col11a2 (collagen, type XI, alpha 2)
- col1a1b (collagen, type I, alpha 1b)
- col1a2 (collagen, type I, alpha 2)
- col27a1a (collagen, type XXVII, alpha 1a)
- crocc2 (ciliary rootlet coiled-coil, rootletin family member 2)
- enpp1 (ectonucleotide pyrophosphatase/phosphodiesterase 1)
- entpd5a (ectonucleoside triphosphate diphosphohydrolase 5a)
- gba1 (glucosylceramidase beta 1)
- gnav1 (guanine nucleotide binding protein (G protein) alpha v1)
- golgb1 (golgin B1)
- ihha (Indian hedgehog signaling molecule a)
- mef2ca (myocyte enhancer factor 2ca)
- mst1 (macrophage stimulating 1)
- mst1rb (macrophage stimulating 1 receptor b)
- myb (MYB proto-oncogene, transcription factor)
- nfybb (nuclear transcription factor Y, beta b)
- nr3c1 (nuclear receptor subfamily 3, group C, member 1 (glucocorticoid receptor))
- panx3 (pannexin 3)
- pappaa (pregnancy-associated plasma protein A, pappalysin 1a)
- plod2 (procollagen-lysine, 2-oxoglutarate 5-dioxygenase 2)
- pls3 (plastin 3 (T isoform))
- ppp2r3b (protein phosphatase 2, regulatory subunit B'', beta)
- ptch1 (patched 1)
- ptch2 (patched 2)
- pthlha (parathyroid hormone-like hormone a)
- rnf2 (ring finger protein 2)
- shox (shox homeobox)
- slc10a7 (solute carrier family 10 member 7)
- slc40a1 (solute carrier family 40 member 1)
- smoc2 (SPARC related modular calcium binding 2)
- sox10 (SRY-box transcription factor 10)
- sp7 (Sp7 transcription factor)
- stat3 (signal transducer and activator of transcription 3 (acute-phase response factor))
- sufu (suppressor of fused homolog (Drosophila))
- tmem165 (transmembrane protein 165)
- trpm7 (transient receptor potential cation channel, subfamily M, member 7)
- ucmab (upper zone of growth plate and cartilage matrix associated b)
- vdra (vitamin D receptor a)
